Organism: Gallus gallus
Source: Gene Ontology annotations
Aspect: biological process
Evidence codes: IBA biological aspect of ancestor; IEA electronic annotation

Genes annotated directly (2):
- AK1 (adenylate kinase 1): involved in, IEA
- NME3 (NME/NM23 nucleoside diphosphate kinase 3): involved in, IBA; IEA

Genes annotated directly: involved in, IBA (4):
- AK3 (adenylate kinase 3)
- NME1 (NME/NM23 nucleoside diphosphate kinase 1)
- AK4 (adenylate kinase 4)
- NME2 (NME/NM23 nucleoside diphosphate kinase 2)

Further genes annotated to more specific terms (34):
- ATP5B (ATP synthase, H+ transporting, mitochondrial F1 complex, beta polypeptide)
- ATP5C1 (ATP synthase, H+ transporting, mitochondrial F1 complex, gamma polypeptide 1)
- ATP5D (ATP synthase, H+ transporting, mitochondrial F1 complex, delta subunit)
- ATP5E (ATP synthase, H+ transporting, mitochondrial F1 complex, epsilon subunit)
- ATP5F1AW (ATP synthase F1 subunit alpha W chromosome)
- ATP5F1AZ (ATP synthase F1 subunit alpha Z chromosome)
- ATP5G1 (ATP synthase, H+ transporting, mitochondrial Fo complex subunit C1 (subunit 9))
- ATP5G2 (ATP synthase, H+ transporting, mitochondrial Fo complex subunit C2 (subunit 9))
- ATP5G3 (ATP synthase, H+ transporting, mitochondrial Fo complex subunit C3 (subunit 9))
- ATP5H (ATP synthase, H+ transporting, mitochondrial Fo complex subunit D)
- ATP5I (ATP synthase, H+ transporting, mitochondrial Fo complex subunit E)
- ATP5J (ATP synthase, H+ transporting, mitochondrial Fo complex subunit F6)
- ATP5J2 (ATP synthase, H+ transporting, mitochondrial Fo complex subunit F2)
- ATP5L (ATP synthase, H+ transporting, mitochondrial Fo complex subunit G)
- ATP5O (ATP synthase, H+ transporting, mitochondrial F1 complex, O subunit)
- ATP5PB (ATP synthase peripheral stalk-membrane subunit b)
- CKB (creatine kinase B)
- COX11 (COX11, cytochrome c oxidase copper chaperone)
- CTPS1 (CTP synthase 1)
- CTPS2 (CTP synthase 2)
- FAM210B (family with sequence similarity 210 member B)
- IMPDH2 (inosine monophosphate dehydrogenase 2)
- MT-ATP6
- MT-ATP8
- MTNAP1 (mitochondrial nucleoid associated protein 1)
- NME5 (NME/NM23 family member 5)
- NME6 (NME/NM23 nucleoside diphosphate kinase 6)
- NME7 (NME/NM23 family member 7)
- NME8 (NME/NM23 family member 8)
- NUDT2 (nudix hydrolase 2)
- STOML2 (stomatin like 2)
- UCK1 (uridine-cytidine kinase 1)
- UCK2 (uridine-cytidine kinase 2)
- UMPS (uridine monophosphate synthetase)

GO term: nucleoside triphosphate biosynthetic process
The chemical reactions and pathways resulting in the formation of a nucleoside triphosphate, a compound consisting of a nucleobase linked to a deoxyribose or ribose sugar esterified with triphosphate on the sugar.
Identifier: GO:0009142
Synonyms: nucleoside triphosphate anabolism; nucleoside triphosphate biosynthesis; nucleoside triphosphate formation; nucleoside triphosphate synthesis
Parent terms: is a biosynthetic process; is a nucleoside triphosphate metabolic process
Child terms with annotated genes: GTP biosynthetic process (8); UTP biosynthetic process (7); CTP biosynthetic process (12); ATP biosynthetic process (24)
